MEF2B (myocyte enhancer factor 2B)
Homo sapiens, ChEA3 tissue library, circulatory

Content: genes co-expressed with the factor in samples of this tissue

Co-expressed genes (300):
SLC45A1, TEPSIN, TRIM74, MIR1199, AC112497.1, CMTM1, DUSP8P5, DUX4L50, SCNN1D, HSD17B1P1, ALOX12, ZGLP1, RP4-669L17.8, ASIC3, RP11-274B21.4, VPS37D, PCSK4, CCDC183, CBARP, PIGZ, RP11-34P13.15, SH3GL1P3, UCN, RP11-274B21.3, MGAT5B,
SAMD10, RNF208, VPS9D1, MMP25, CYSRT1, RP11-302M6.4, ABHD8, C19orf81, LMTK3, CTXN1, FAM53A, SAXO4, CTD-2135J3.4, AC018755.16, GPAA1P1, FOXA1, ZNF580, RP11-290H9.2, INCA1, ANKRD23, ZNF837, HSD17B1, CEL, SLC9A5, SLC4A11,
TSNAXIP1, PEX11G, TUBG2, RP11-599B13.6, DNASE1L2, SOX15, FRS3, CARD9, FAM3D, TSPEAR, MYPOP, HCFC1R1, KAT2A, FAM171A2, MOSPD3, GLI4, ZNF575, CCDC106, CFAP119, HOXB8, CFAP184, ZNF444, PHOSPHO1, ABCG4, RP11-460N20.3,
TMEM240, PHC1P1, HYAL3, COL11A2, RP11-34P13.16, URAHP, F8A2, ZNF775, ZNF865, MAP3K10, NLGN2, TMEM86B, BORCS6, ZNF524, AC004837.3, GRN, SPHK2, TMEM175, ZNF446, MED25, ARMC7, KIF28P, NDOR1, ADAMTS13, TBC1D3,
LRRC20, AC129492.1, AC006987.6, NYAP1, RPL36P4, CCDC154, OXLD1, RP11-565P22.6, ACSF2, FBXL9P, ELFN2, PLPPR3, TRBJ2-7, FAM167B, TMCC2, KIFC2, ENGASE, ACBD4, TBC1D3D, IGSF23, TMEM259, ZNF653, CDK2AP2P2, SH2B1, UBALD1,
C11orf91, CLDN15, ADAT3, RP11-540D14.8, C17orf100, ODAD3, RP11-5A19.5, GAMT, ZDHHC1, LRRC75B, CACNB1, SLC26A11, AC005077.14, SPACDR, DTX2P1, KRTAP5-2, ZDHHC8, FAM131C, CAMTA2, GNB3, FBXW9, RP11-793H13.10, SHARPIN, ATG4B, PCGF2,
DXO, RP11-178C3.8, ZBTB45, FAM229A, INPP5J, THAP8, CHAD, TNFSF12, RAPGEFL1, ANO8, LCAT, RFNG, ALG1L6P, REEP6, METTL25B, RP11-434D2.10, SNORC, SGSH, MINK1, IMPDH1P10, SEMA4G, CLEC4GP1, GDF1, KLHL17, DNAAF19,
CPTP, NAT14, RHPN1, BORCS8-MEF2B, RELL2, SPPL2B, AC003682.17, ZNF628, DAGLA, RHBDD3, RAI1, RP13-104F24.3, CHMP6, CERS1, ZNRF2P1, ABHD16B, CTA-963H5.5, SAP25, SLC33A2, MADCAM1, FBF1, HSD11B1L, ARHGAP39, TSC22D4, LPAR2,
HBQ1, GGN, RGS19, GPR137, EFNA3, TMPRSS6, TMX2-CTNND1, LL0XNC01-240C2.1, JMJD7, RP11-330H6.5, PPP1R35, PVRIG2P, DNAJC4, LRFN3, CC2D1A, ZNF768, ATP6V0A4, TEKT4P2, EVI5L, HGS, RP11-216L13.17, HES7, HEXD, SLC25A35, TMEM161A,
GAA, PAOX, TH, TRIM46, ZNF579, TRPV4, HCG4P3, GGT1, KRTAP5-1, AP5Z1, TTC36, GJD3, PGLS, TPBGL, SPATA25, SSR4P1, SPATA20, TMEM74B, SNRNP70, TBC1D17, TMEM94, CCDC188, HCN3, RHBDF2, ARRDC1,
KLHDC9, ENKD1, DUX4L9, NEURL4, MCOLN1, SYNGR2, NME4, LTB4R2, GDPD3, PDK2, RP5-966M1.6, ACADVL, IDUA, ZNHIT2, RP4-816N1.8, RHBDL1, FIZ1, SUMO2P17, RP11-262H14.5, OSBPL7, EPOR, MEN1, TBKBP1, TBC1D3P5, RP11-100G15.7,
TCF15, R3HDM4, TAFAZZIN, FAAP100, HOXB5, DNAJC30, KIF12, IQSEC3P1, COMTD1, HDAC10, ZFHX2, ZNF692, U47924.6, ZNF771, OR10AC1, NPDC1, NPIPB11, TAB1, GPS1, SELENOO, MAP2K7, RP11-927P21.7, RAB5C, PLD3, XKR8
